Organism: Homo sapiens
Source: Probes & Drugs

Targets (234):
- EPHA5: biochemical pActivity 7.57
- MAP4K4: biochemical pActivity 8.09
- MERTK (MER proto-oncogene, tyrosine kinase): biochemical pActivity 6.96
- EGFR: biochemical pActivity 7.42
- MAP4K1: biochemical pActivity 6.96
- ADRA2C: biochemical pActivity 6.0
- SRPK3: biochemical pActivity 5.41
- ROCK1: biochemical pActivity 6.06
- PKNB: biochemical pActivity 5.26
- GHSR: biochemical pActivity 5.37
- PHKG1: biochemical pActivity 6.47
- CLK1: biochemical pActivity 6.22
- TAOK2: biochemical pActivity 5.72
- SLC6A2: biochemical pActivity 4.62
- CAMKK2: biochemical pActivity 6.11
- MATK: biochemical pActivity 5.24
- FLT3: biochemical pActivity 5.66
- CAMK2G: inhibitor; biochemical pActivity 6.74
- ALK: biochemical pActivity 6.16
- AVPR1A: biochemical pActivity 5.33
- DRD1: biochemical pActivity 5.33
- HIPK4: biochemical pActivity 6.89
- EPHA2: biochemical pActivity 7.34
- SLC29A1: biochemical pActivity 4.49
- CLK2: biochemical pActivity 5.77
- NLK: biochemical pActivity 5.66
- SRC: inhibitor; biochemical pActivity 9.0; cellular pActivity 5.21
- CSNK1E (casein kinase 1 epsilon): biochemical pActivity 6.96
- EIF2AK4: biochemical pActivity 6.57
- EPHA6 (EPH receptor A6): biochemical pActivity 5.96
- MAP2K5: biochemical pActivity 6.94
- EIF2AK1: biochemical pActivity 6.2
- WEE1: biochemical pActivity 6.7
- LTK: biochemical pActivity 5.52
- TSSK1B: biochemical pActivity 5.34
- PKN1: biochemical pActivity 5.54
- NUAK1: biochemical pActivity 5.23
- FES: biochemical pActivity 6.46
- DMPK: biochemical pActivity 7.04
- BTK: biochemical pActivity 8.32
- ADRA1A: biochemical pActivity 5.52; cellular pActivity 5.56
- EPHB6: biochemical pActivity 5.52
- CLK4: biochemical pActivity 5.5
- MAP2K1: inhibitor; biochemical pActivity 7.72
- CSF1R: biochemical pActivity 6.42
- MAP3K9: biochemical pActivity 5.57
- LRRK2: biochemical pActivity 6.19
- BMX: biochemical pActivity 8.1
- NTRK3: biochemical pActivity 5.47
- CLK3: biochemical pActivity 6.52
- MAP3K20: biochemical pActivity 6.51
- EPHB2: biochemical pActivity 8.07
- MAP3K13: biochemical pActivity 6.32
- MAP3K19 (mitogen-activated protein kinase kinase kinase 19): biochemical pActivity 7.8
- MAP2K7: biochemical pActivity 5.28
- IRAK1: biochemical pActivity 6.22
- EPHB4: biochemical pActivity 8.04
- MC3R: biochemical pActivity 4.74
- HIPK1: biochemical pActivity 6.28
- PDGFRA: biochemical pActivity 5.29
- NPM1: cellular pActivity 6.76
- CDK7: biochemical pActivity 5.92
- TXK: inhibitor; biochemical pActivity 9.52
- CSNK1A1L: biochemical pActivity 5.58
- CDK16: biochemical pActivity 5.62
- AXL (AXL receptor tyrosine kinase): biochemical pActivity 6.25; cellular pActivity 6.47
- IKBKE: biochemical pActivity 6.68
- ZAP70: biochemical pActivity 5.8
- ANKK1: biochemical pActivity 5.68
- PTK2: biochemical pActivity 6.24
- PTK2B: biochemical pActivity 6.64
- STK4: inhibitor; biochemical pActivity 6.72
- STK35: biochemical pActivity 8.7
- MAP2K4 (mitogen-activated protein kinase kinase 4): biochemical pActivity 5.58
- PLK1: biochemical pActivity 5.75
- STK32A: biochemical pActivity 5.75
- CDK14: biochemical pActivity 5.85
- LCK: biochemical pActivity 8.89
- MINK1: biochemical pActivity 8.07
- HTR2A: biochemical pActivity 5.68
- SIK1: inhibitor; biochemical pActivity 8.52
- TEC: inhibitor; biochemical pActivity 6.02
- PDGFRB: biochemical pActivity 6.14
- PIP5K1A: biochemical pActivity 5.48
- MAP3K1: biochemical pActivity 6.16
- FRK: inhibitor; biochemical pActivity 8.66
- STK25: biochemical pActivity 6.05
- MAP3K12: biochemical pActivity 6.17
- NTRK2: biochemical pActivity 6.74
- ACHE: biochemical pActivity 4.81
- PRKCE: biochemical pActivity 5.62
- CSNK1A1: biochemical pActivity 6.55
- ULK2: biochemical pActivity 6.35
- STK33: biochemical pActivity 7.43
- TACR1: biochemical pActivity 5.1
- MAST1: biochemical pActivity 6.46
- ROCK2: biochemical pActivity 6.44
- STK26: biochemical pActivity 7.43
- KIT: biochemical pActivity 6.66
- EPHA4: biochemical pActivity 7.49
- STK24: inhibitor; biochemical pActivity 8.41
- FER: biochemical pActivity 6.31
- GRK7: biochemical pActivity 5.77
- PRKCQ: biochemical pActivity 6.04
- ULK3 (unc-51 like kinase 3): biochemical pActivity 6.34
- DRD3: biochemical pActivity 5.38
- ADORA3: biochemical pActivity 4.99
- MYO3A: biochemical pActivity 5.21
- TLK1: biochemical pActivity 6.24
- CHRM2: biochemical pActivity 5.26
- ABL2: biochemical pActivity 8.82
- DLK1: biochemical pActivity 6.17
- STK39: biochemical pActivity 5.43
- BCR: inhibitor; biochemical pActivity 8.52
- HIPK2 (homeodomain interacting protein kinase 2): biochemical pActivity 5.72
- TLK2: biochemical pActivity 5.68
- MAP4K3: biochemical pActivity 8.29
- ADRB3: biochemical pActivity 4.77
- GAK: biochemical pActivity 8.89
- MAPK7: biochemical pActivity 5.64
- HRH3: biochemical pActivity 5.86
- HRH2: biochemical pActivity 5.67
- NUAK2: biochemical pActivity 6.66
- CASK: biochemical pActivity 6.08
- DDR1: biochemical pActivity 6.92
- ABCG2: cellular pActivity 5.7
- CHEK2: biochemical pActivity 6.92
- DDR2: biochemical pActivity 6.85
- RPS6KA2: biochemical pActivity 5.5
- ERBB4: biochemical pActivity 7.58
- CHRM5 (cholinergic receptor muscarinic 5): biochemical pActivity 4.92
- PAK1: biochemical pActivity 5.64
- RIOK3 (RIO kinase 3): biochemical pActivity 5.8
- MST1R: biochemical pActivity 5.2
- HUNK: biochemical pActivity 5.3
- STK36: biochemical pActivity 6.24
- TYK2: biochemical pActivity 5.27
- STK10: inhibitor; biochemical pActivity 7.28
- VRK2: biochemical pActivity 6.15
- SYK: biochemical pActivity 6.91
- HCK: inhibitor; biochemical pActivity 8.47
- YES1: biochemical pActivity 8.4
- RPS6KA3: biochemical pActivity 5.92
- TYRO3 (TYRO3 protein tyrosine kinase): biochemical pActivity 7.21
- EPHA1: biochemical pActivity 5.64
- CDK2 (cyclin dependent kinase 2): inhibitor
- HIPK3: biochemical pActivity 5.5
- NIM1K: biochemical pActivity 5.82
- EPHA8: biochemical pActivity 8.05
- TAOK3: biochemical pActivity 6.47
- MAP3K2 (mitogen-activated protein kinase kinase kinase 2): inhibitor; biochemical pActivity 6.86
- MC4R: biochemical pActivity 4.75
- MAP4K5: inhibitor; biochemical pActivity 9.52
- DCLK3: biochemical pActivity 5.27
- MAP2K6 (mitogen-activated protein kinase kinase 6): biochemical pActivity 5.89
- OPRM1: biochemical pActivity 4.82
- NTRK1: biochemical pActivity 6.58
- ADRA2A: biochemical pActivity 5.17
- PAK2: biochemical pActivity 5.72
- MYLK: biochemical pActivity 6.31
- MAP3K11 (mitogen-activated protein kinase kinase kinase 11): biochemical pActivity 5.57
- PAK3 (p21 (RAC1) activated kinase 3): biochemical pActivity 5.24
- IRAK4: biochemical pActivity 6.34
- TBK1: biochemical pActivity 6.33
- RET: biochemical pActivity 5.38
- TEK (TEK receptor tyrosine kinase): biochemical pActivity 5.66
- CAMK1D: inhibitor; biochemical pActivity 7.04
- CIT: biochemical pActivity 5.62
- LYN (LYN proto-oncogene, Src family tyrosine kinase): inhibitor; biochemical pActivity 8.1
- RPS6KA6: biochemical pActivity 5.57
- MAP2K2: inhibitor; biochemical pActivity 6.96
- SLC6A4: biochemical pActivity 5.22
- CSNK1D: biochemical pActivity 6.04
- HTR1A: biochemical pActivity 4.85
- CDK15: biochemical pActivity 5.8
- OPRK1: biochemical pActivity 5.0
- TIE1 (tyrosine kinase with immunoglobulin like and EGF like domains 1): biochemical pActivity 5.54
- MAP2K3: biochemical pActivity 5.58
- JAK2: biochemical pActivity 5.96
- NEK2: biochemical pActivity 5.8
- PLK2: biochemical pActivity 6.02
- PKN2: biochemical pActivity 5.5
- BLK (BLK proto-oncogene, Src family tyrosine kinase): biochemical pActivity 8.48
- ITK: biochemical pActivity 5.77
- HTR2C: biochemical pActivity 5.16
- AAK1: biochemical pActivity 5.74
- EPHB3: biochemical pActivity 6.25
- FYN (FYN proto-oncogene, Src family tyrosine kinase): inhibitor; biochemical pActivity 8.74
- CHEK1: biochemical pActivity 5.52
- FGR: inhibitor; biochemical pActivity 8.58
- EPHB1: biochemical pActivity 7.48
- STK3: biochemical pActivity 6.43
- PHKG2: biochemical pActivity 5.89
- RIPK2: biochemical pActivity 5.43
- MAP3K3: biochemical pActivity 6.57
- PKMYT1: biochemical pActivity 6.52; cellular pActivity 7.39
- EPHA3 (EPH receptor A3): biochemical pActivity 8.24
- BMPR2: biochemical pActivity 6.24
- WEE2: biochemical pActivity 7.0
- ABL1: inhibitor; biochemical pActivity 9.0; cellular pActivity 5.21; drug target
- SIK2 (salt inducible kinase 2): inhibitor; biochemical pActivity 8.52
- TNNI3K: biochemical pActivity 6.77
- KCNH2 (potassium voltage-gated channel subfamily H member 2): biochemical pActivity 5.86; cellular pActivity 6.0
- PRKCD: biochemical pActivity 5.8
- MAP3K4: biochemical pActivity 6.38
- ROS1: biochemical pActivity 6.7
- SLK: inhibitor; biochemical pActivity 7.2
- SRMS: biochemical pActivity 7.0
- DSTYK: biochemical pActivity 6.42
- PRKAA1: biochemical pActivity 5.41
- TNK2: inhibitor; biochemical pActivity 8.57
- PRKD3: biochemical pActivity 5.34
- BMP2K: biochemical pActivity 6.26
- TNIK: biochemical pActivity 7.57
- ERBB2: biochemical pActivity 5.59
- JAK3: biochemical pActivity 5.92
- GRK4: biochemical pActivity 5.31
- ULK1: biochemical pActivity 5.92
- DRD2: biochemical pActivity 6.03
- PGR: biochemical pActivity 5.11
- ERBB3: biochemical pActivity 9.11
- MAP3K7: biochemical pActivity 7.0
- TAOK1: biochemical pActivity 5.89
- MAP4K2: biochemical pActivity 8.0
- MYO3B: biochemical pActivity 5.64
- SLC6A3: biochemical pActivity 5.09
- CSK: biochemical pActivity 7.2
- CAMK2A: biochemical pActivity 5.35
- AVPR2 (arginine vasopressin receptor 2): biochemical pActivity 4.67
- RIOK1: biochemical pActivity 5.66
- NEK11: biochemical pActivity 6.19
- RPS6KB1: biochemical pActivity 6.18
- SIK3: inhibitor; biochemical pActivity 7.74
- MET: biochemical pActivity 5.51

Compound: bosutinib
